Holliday junction resolvase complex
Saccharomyces cerevisiae S288C, Gene Ontology annotations

An endodeoxyribonuclease complex that resolves the 4-way DNA intermediates of a Holliday junction into two separate duplex DNA molecules. Can be branch-migration associated.

Identifier: GO:0048476
Synonyms: resolvasome
Parent terms: is a endodeoxyribonuclease complex
Aspect: cellular component
Evidence codes: IBA biological aspect of ancestor; IDA direct assay; IEA electronic annotation; IPI physical interaction

Genes annotated directly (2):
- MUS81 (Mus81p): part of, IPI PMID:15590332; IDA PMID:17363897; IBA; IEA
- MMS4 (Mms4p): part of, IPI PMID:15590332; IDA PMID:17363897; IEA; IBA
